Organism: Homo sapiens
Source: MSigDB 2026.2.Hs, GO biological process

Members (11):
- DSP (desmoplakin)
- EVPL (envoplakin)
- LORICRIN (loricrin cornified envelope precursor protein)
- CSTA (cystatin A)
- ANXA1 (annexin A1)
- IVL (involucrin)
- COL3A1 (collagen type III alpha 1 chain)
- F13A1 (coagulation factor XIII A chain)
- SPRR1B (small proline rich protein 1B)
- TGM3 (transglutaminase 3)
- SPRR1A (small proline rich protein 1A)

Gene set: GOBP_PEPTIDE_CROSS_LINKING
peptide cross-linking
Exact source: GO:0018149
